NUS1
Homo sapiens, miEAA, miRTarBase mature

microRNAs (71):
- hsa-miR-27a-3p
- hsa-miR-31-3p
- hsa-miR-651-3p
- hsa-miR-649
- hsa-miR-3680-5p
- hsa-miR-3609
- hsa-miR-454-3p
- hsa-miR-603
- hsa-miR-374a-5p
- hsa-miR-4639-3p
- hsa-miR-7853-5p
- hsa-miR-5692c
- hsa-miR-301a-3p
- hsa-miR-548az-5p
- hsa-miR-484
- hsa-miR-1283
- hsa-miR-548n
- hsa-miR-6794-3p
- hsa-miR-301b-3p
- hsa-miR-4705
- hsa-miR-197-3p
- hsa-miR-144-3p
- hsa-miR-3681-3p
- hsa-miR-4295
- hsa-miR-195-3p
- hsa-miR-32-5p
- hsa-miR-8064
- hsa-miR-27b-3p
- hsa-miR-518a-5p
- hsa-miR-490-3p
- hsa-miR-641
- hsa-miR-6827-5p
- hsa-miR-33a-3p
- hsa-miR-130b-3p
- hsa-miR-580-3p
- hsa-miR-19a-3p
- hsa-miR-2115-3p
- hsa-miR-504-3p
- hsa-miR-107
- hsa-miR-16-2-3p
- hsa-miR-1297
- hsa-miR-205-3p
- hsa-miR-548ah-5p
- hsa-miR-103a-3p
- hsa-miR-5692b
- hsa-miR-513c-5p
- hsa-miR-34b-3p
- hsa-miR-8485
- hsa-miR-5697
- hsa-miR-19b-3p
- hsa-miR-374b-5p
- hsa-miR-369-3p
- hsa-miR-29b-3p
- hsa-miR-128-3p
- hsa-miR-552-5p
- hsa-miR-3682-3p
- hsa-miR-4490
- hsa-miR-3617-5p
- hsa-miR-105-5p
- hsa-miR-130a-3p
- hsa-miR-877-3p
- hsa-miR-375-3p
- hsa-miR-26a-5p
- hsa-miR-527
- hsa-miR-514b-5p
- hsa-miR-4465
- hsa-miR-3666
- hsa-miR-216a-3p
- hsa-miR-548t-5p
- hsa-miR-1277-5p
- hsa-miR-26b-5p
